Organism: Homo sapiens
Source: miEAA, miRBase Seed family mature

microRNAs (1):
- hsa-miR-4704-3p

microRNA set: CAGUCAC
